microRNA set: GO0003873 6 phosphofructo 2 kinase activity
Species: Homo sapiens
Database: miEAA, miRWalk GO mature

microRNAs (7):
- hsa-miR-122-5p
- hsa-miR-181a-5p
- hsa-miR-21-5p
- hsa-miR-26b-5p
- hsa-miR-330-3p
- hsa-miR-335-5p
- hsa-miR-92b-3p
